# positive regulation of p38MAPK cascade

Organism: Mus musculus
Source: Gene Ontology annotations
Aspect: biological process
Evidence codes: IBA biological aspect of ancestor; IDA direct assay; IEA electronic annotation; IGI genetic interaction; IMP mutant phenotype; ISO sequence orthology; ISS sequence or structural similarity

Any process that activates or increases the frequency, rate or extent of p38MAPK cascade.

Genes annotated directly (17):
- Cmtm7 (CKLF-like MARVEL transmembrane domain containing 7): acts upstream of or within, IMP (occurs in B-1 B cell) PMID:32022930
- Dsc2 (desmocollin 2): involved in, IMP PMID:26763450; IEA; ISO
- Gadd45a (growth arrest and DNA-damage-inducible 45 alpha): involved in, IBA; IEA; ISO
- Gadd45b (growth arrest and DNA-damage-inducible 45 beta): involved in, IBA; IEA; ISO
- Gadd45g (growth arrest and DNA-damage-inducible 45 gamma): involved in, IBA; ISO
- Gdf6 (growth differentiation factor 6): involved in, IMP PMID:26774823
- Il1b (interleukin 1 beta): involved in, IGI with ComplexPortal:CPX-1134, UniProtKB:Q15109 (occurs in entorhinal cortex; regulates long-term synaptic depression) PMID:20739563
- Map3k3 (mitogen-activated protein kinase kinase kinase 3): acts upstream of or within, IDA PMID:10700190
- Met (met proto-oncogene, receptor tyrosine kinase): acts upstream of or within, IMP PMID:23994610
- Mink1 (misshapen-like kinase 1 (zebrafish)): involved in, IDA PMID:10708748
- Oprk1 (opioid receptor, kappa 1): involved in, ISO; IEA
- Ptger2 (prostaglandin E receptor 2 (subtype EP2)): involved in, ISO; IEA
- Rell1 (RELT-like 1): involved in, IEA; ISS; IBA; ISO
- Rell2 (RELT-like 2): involved in, IEA; ISS; IBA; ISO
- Sash1 (SAM and SH3 domain containing 1): acts upstream of or within, ISO PMID:23776175
- Spi1 (Spi-1 proto-oncogene): involved in, IDA (part of oncogene-induced cell senescence; occurs in hematopoietic cell) PMID:28912174
- Stk39 (serine/threonine kinase 39): involved in, ISO; IEA; ISS PMID:10980603

Genes annotated directly: involved in, IEA; ISO (5):
Ager, Bmp2, Bmp4, Hand2, Map3k4

Genes annotated directly: involved in, ISS; IEA; ISO (5):
- Pja2 (praja ring finger ubiquitin ligase 2)
- Lep (leptin)
- Sphk1 (sphingosine kinase 1)
- Mfhas1 (malignant fibrous histiocytoma amplified sequence 1)
- Zc3h12a (zinc finger CCCH type containing 12A)

Genes annotated directly: involved in, ISO (4):
Ccr2, Kcnn4, Gsn, Map3k5

Identifier: GO:1900745
Synonyms: activation of p38 cascade; activation of p38 MAPK cascade; positive regulation of p38 cascade; positive regulation of p38 MAPK cascade; up regulation of p38 cascade; up regulation of p38 MAPK cascade
Parent terms: is a positive regulation of MAPK cascade; is a regulation of p38MAPK cascade
Regulates: positively regulates p38MAPK cascade
